Organism: Mus musculus
Source: Enrichr library MGI Mammalian Phenotype Level 4 2024
Set type: genes associated with a phenotype
Resource: http://www.informatics.jax.org/

Genes (28):
- Smad3 (SMAD family member 3)
- Raf1 (Raf1 proto-oncogene, serine/threonine kinase)
- Lyz1 (lysozyme 1)
- Lpin1 (lipin 1)
- Eng (endoglin)
- Slc39a2 (solute carrier family 39 (zinc transporter), member 2)
- Krt10 (keratin 10)
- Pkp3 (plakophilin 3)
- Atf4 (activating transcription factor 4)
- Celsr1 (cadherin, EGF LAG seven-pass G-type receptor 1)
- Adamts2 (ADAM metallopeptidase with thrombospondin type 1 motif 2)
- Taco1 (translational activator of mitochondrially encoded cytochrome c oxidase I)
- Prf1 (perforin 1 (pore forming protein))
- Relb (Relb proto-oncogene, NFKB subunit)
- Dbnl (drebrin-like)
- Slc35c1 (solute carrier family 35, member C1)
- Cisd2 (CDGSH iron sulfur domain 2)
- Fas (Fas cell surface death receptor)
- E2f3 (E2F transcription factor 3)
- Dsp (desmoplakin)
- TP63
- Timp3 (tissue inhibitor of metalloproteinase 3)
- E2f5 (E2F transcription factor 5)
- Ovol1 (ovo like zinc finger 1)
- Mecp2 (methyl CpG binding protein 2)
- Oat (ornithine aminotransferase)
- Arid4a (AT-rich interaction domain 4A)
- Elovl3 (ELOVL fatty acid elongase 3)

Gene set: Ruffled Hair MP:0000420
